Compound: Pyruvic acid
Species: Homo sapiens
Database: DSigDB
Evidence: text mining of abstracts

Genes named with it (157):
- HSPD1: PMID 23974496, 20062920, 20655923, 21358765, 21358765
- LPL: PMID 24414479, 22024251, 22024251, 22237291, 21265823, 22575275
- INS: PMID 24022866, 21190973, 23181465, 24090491, 20841503, 22697373
- LEP: PMID 20980918, 21068181, 23750248, 24298268, 21971349, 22695689
- HNF4A: PMID 21607544, 22902596, 24177414, 21108932, 21108932
- MMP2: PMID 23890407, 23725031, 20971256, 19714445, 23891792, 23891792
- SCD (stearoyl-CoA desaturase): PMID 21812526, 21812526, 21093950, 20443604, 23431834
- HPD: PMID 21263444, 20124190, 24681895, 22729544, 21388622, 20675489
- AGT: PMID 23956997, 22902596, 22558413, 23098902, 23396452, 22705769
- ATP8A2: PMID 20655468, 23922500, 22923466, 22431437, 22580731, 23969692
- HSD17B6: PMID 24016774, 21577316, 23653140, 22161213, 20414806, 21747813
- UCP2: PMID 21099338, 21211044, 22386881, 23053476, 23304259, 20110694
- KSR1 (kinase suppressor of ras 1): PMID 20636327, 19666811, 20400665, 19671710, 22843719
- MAPK3: PMID 21712364, 20309891, 20375713, 20305288, 23597197, 22659219
- NONO (non-POU domain containing octamer binding): PMID 22573769, 22821491, 22005675, 22005675, 22271746, 20427484
- LDHB: PMID 23424666, 24299182, 24299182, 21177384, 21041631, 22135324
- KCNJ3 (potassium inwardly rectifying channel subfamily J member 3): PMID 23722553, 21555572, 20863288, 24091747, 23470539, 21234284
- CLEC4D: PMID 21097588, 23886887, 21209090, 24971531, 23677529, 20693323
- DECR1: PMID 21925877, 22102800, 24863290, 24339368, 21784914, 23306122
- REEP5: PMID 21814799, 22796357, 21291557, 21291557, 21291557
- SIRT1: PMID 21933665, 21733324, 23209300, 21182459, 21108932, 24445051
- MCPH1: PMID 22458763, 22407107, 21360229, 24265240, 23077570, 24356196
- MTG1: PMID 24280073, 22372944, 20081037, 23210995, 22906069, 23435896
- PGD: PMID 24520859, 21237294, 24746983, 24746983, 22274913, 21878319
- PHETA1: PMID 22383684, 24082071, 20832421, 20228169, 22575275, 23824959
- FGF21: PMID 23782039, 23782039, 24142477, 24142477, 24465939, 21712364
- ENO1: PMID 21577316, 21856851, 21881761, 20005205, 21237294, 24362949
- PDK3 (pyruvate dehydrogenase kinase 3): PMID 22809973, 21763680, 23297365, 23297365, 22865452
- MYC: PMID 21723342, 20858719, 23523103, 23321518, 22472999, 20460169
- NR3C1: PMID 21349714, 22811375, 22447981, 20427484, 19703515
- KRT12: PMID 21294156, 23280182, 22294432, 23376595, 24564896
- UBL4A (ubiquitin like 4A): PMID 21707636, 24520859, 21505804, 20969917, 23553104, 24124177
- LDHC: PMID 23467744, 23467744, 23772382, 23772382, 21074838, 21565994
- AURKB: PMID 22253914, 25078136, 20471030, 23576436, 22735190, 21478408
- XDH: PMID 22107255, 24618030, 24074721, 20080028, 20844182
- CBL: PMID 19928766, 22383684, 21099338, 23788637, 19887568, 19887568
- MMVP1: PMID 23504177, 21977910, 22451307, 22472999, 21649891
- SCN5A: PMID 23967049, 19152877, 24559721, 23726297, 23992643
- NLK: PMID 23790864, 21816017, 23912115, 22492233, 24071366
- IGLL3P: PMID 19875988, 22493170, 25080793, 24201144, 23749282
- JUP: PMID 21393366, 21734021, 22237291, 21338644, 21127969, 21856423
- PDK2: PMID 21596918, 22123926, 24747400, 21190881, 21904029, 22910903
- DLD: PMID 20699381, 22155004, 22617710, 22261863, 24265197, 24608789
- MINDY3: PMID 20008827, 23895630, 23431149, 21812047, 21263039, 22854196
- MCCC2: PMID 23698000, 21827699, 20230056, 21957995, 21958016, 21958066
- PFKFB3: PMID 22241065, 23750248, 23703029, 22472999, 24451478
- IRF6: PMID 22009369, 21419499, 23850644, 23434211, 24616478, 22939974
- TNF: PMID 21617859, 23171994, 20362278, 23224321, 23224321, 20211864
- HSD11B1: PMID 21744875, 21750705, 23105906, 21429726, 24228270, 23392869
- FOXO1 (forkhead box O1): PMID 20655898, 23788637, 20736318, 20736318, 24238363, 24062606
- RHO: PMID 21288239, 23671872, 23659850, 21179242, 22973101, 21228376
- TRAPPC9: PMID 21584844, 21228376, 20088850, 22215072, 22061780, 22282883
- PFKM: PMID 20546708, 22241065, 24659176, 24100037, 24100037, 22492233
- GPX1: PMID 21050735, 22514606, 22729544, 23313001, 20383543, 20470786
- GLI2: PMID 23442379, 24506813, 20039079, 22700961, 22705049
- HBB: PMID 22480841, 20383611, 23702564, 20586310, 20196685, 20213433
- ALDH1B1: PMID 24933391, 24841211, 22226179, 21642415, 24885133, 23225495
- ACKR5 (atypical chemokine receptor 5): PMID 25050329, 22129969, 21504969, 24385590, 23410526
- GCG (glucagon): PMID 21933665, 22891336, 24238363, 23321322, 24085036, 20084677
- LIAS: PMID 20718955, 24816490, 22152680, 22152680, 24334290, 24341803
- LIPE: PMID 21068181, 22685301, 23824959, 20739620, 20007976
- PPARG: PMID 21333439, 20007520, 20007520, 23794090, 22223844, 19915805
- PGP: PMID 23974496, 20085459, 21747692, 24581426, 24451478
- SLC16A7: PMID 21677271, 19929853, 21753001, 21177384, 23192371, 23192371
- BBS9: PMID 22511487, 23797112, 24078017, 23561084, 23345010, 20712864
- SLC25A16: PMID 20476774, 23519810, 22139160, 23216700, 23957584, 23503782
- SLC16A2: PMID 21677271, 19929853, 21244833, 22065843, 21360229, 24265240
- PDK4: PMID 21883960, 22549195, 20720174, 22249024, 22569253, 22447147
- CXCR1: PMID 23452154, 22300533, 24171427, 24521460, 24359411, 21425833
- CYREN: PMID 24486720, 23845910, 24649432, 22006570, 24643407, 22692861
- EMCN: PMID 21441321, 21441321, 20826162, 23418011, 23519810, 23018051
- PPARA: PMID 20002497, 20002497, 23904740, 19915805, 20443604, 24329695
- IL6: PMID 22683730, 24929766, 20715520, 21617859, 21419499, 20362278
- HIF1A: PMID 19949104, 22195744, 24912186, 20338685, 20338685, 20861672
- HAVCR1: PMID 22226179, 20110695, 23233058, 22695689, 24595043, 20562527
- COX8C: PMID 23229059, 21586575, 24037087, 23900421, 19864337, 22698918
- PRDX2: PMID 24414479, 24842992, 24850355, 24659176, 19950199
- TP53: PMID 22856603, 22244936, 23364526, 22123926, 21151168, 20463368
- IL10: PMID 20362278, 21988111, 22705712, 22760999, 24385590
- DHFR: PMID 20655468, 23364526, 23537700, 21040400, 21818153, 23748432
- HERC2: PMID 19949938, 21360229, 21858021, 24356196, 24616478, 20036432
- PLG: PMID 21261815, 21261815, 21881761, 21881761, 23197176
- MPO: PMID 20371088, 20733248, 24120503, 20839016, 21599636, 19151914
- APRT: PMID 25102309, 23046364, 20217188, 23094589, 22463793, 20511553
- HK1: PMID 19949104, 20452397, 23508580, 22705483, 23384479, 22542488
- PTEN: PMID 21040400, 23376468, 24957098, 20961644, 23615669
- TAS2R62P: PMID 22940418, 24326389, 22437825, 24680738, 25061509, 22833679
- ABCD1: PMID 20675483, 22163699, 23908047, 22210765, 22504802
- SLC5A8: PMID 21499304, 23167260, 22851350, 19900445, 19900445, 20178774
- SLC25A20: PMID 23431149, 23431149, 23430365, 24319972, 21081165, 21185899
- AKR1B1: PMID 24607541, 22581078, 23442379, 23977944, 24933391, 21996028
- IKBKG: PMID 21532320, 21130133, 22374996, 22519530, 21840271, 21896305
- CYCS: PMID 22628017, 24276849, 24263979, 23548615, 24078116, 20685719
- SLC7A1: PMID 23871654, 22682013, 20113483, 22816429, 21050735, 21805082
- PDK1: PMID 24912186, 20352258, 21775648, 22948140, 24825347, 22809973
- PCK2: PMID 22164243, 21479798, 20595461, 23690048, 23033959, 20002867
- NDUFA5: PMID 23922500, 22299833, 21568287, 24660904, 21792684, 21721834
- CFB: PMID 24412198, 23895630, 23431149, 25012212, 23862653, 23613618
- KHSRP: PMID 22282515, 22282515, 23455438, 21327497, 24376888, 19994912
- GRHPR: PMID 23836663, 21228376, 21300765, 24898836, 22771891, 22189215
- GP6 (glycoprotein VI platelet): PMID 22253914, 24128860, 23106469, 23106469, 23201305, 21265823
- EMB: PMID 20025850, 24265240, 22131303, 24260123, 23506875
- ACO1: PMID 22538979, 20113483, 23266363, 24413603, 24025246, 22910903
- ATP1B1: PMID 21930243, 22328677, 21733324, 21170421, 23669032, 20683912
- HMOX1: PMID 23891677, 23891677, 24385590, 22521774, 22521774
- ACSM3: PMID 22890668, 24917850, 19815233, 24940881, 22277085
- NPHS1: PMID 24282284, 22519715, 22024767, 20592243, 21530659, 24556637
- TXN: PMID 21995707, 23098296, 23504177, 20303775, 23698001
- NAPRT: PMID 24660633, 22975127, 23740313, 21742010, 24564896
- INSR: PMID 22342406, 22408172, 22315325, 20618950, 20516259, 21081708
- VEGFA (vascular endothelial growth factor A): PMID 19788345, 24912186, 24401755, 22538979, 23061474, 23836663
- LDHA: PMID 22931250, 20699381, 22316419, 21816432, 21661043, 22319152
- DDR2: PMID 19928766, 20111021, 20111021, 23229059, 24831708, 20385008
- IRS4: PMID 23426618, 21632903, 20185762, 20516259, 24445051, 24145087
- CSPG4: PMID 20015484, 20015484, 23986233, 23986233, 24438622
- PRRT2: PMID 22109519, 22573912, 20798245, 24970731, 23349431, 22659219
- MTOR: PMID 20715123, 21303940, 21106878, 24556090, 21245374, 21690395
- SOD1: PMID 24734205, 21396954, 22505717, 19996100, 20184518, 22057349
- PPARGC1A: PMID 22685301, 24085036, 21245374, 21401106, 23410526
- IGFBP1: PMID 22440103, 21248459, 20668045, 21106878, 24220328, 20506299
- SETD2: PMID 22856603, 21930395, 20352258, 19942427, 22195962, 21775648
- ROS1 (ROS proto-oncogene 1, receptor tyrosine kinase): PMID 24383402, 24282284, 20352258, 23229059, 22538979, 24244496
- GCK: PMID 22771378, 20139785, 23795471, 21099338, 22592131, 21278273
- ALB (albumin): PMID 23244767, 21555358, 21210862, 20207817, 20098354, 21368566
- EGFR: PMID 22102800, 24726384, 21899660, 22200182, 24457597, 24326847
- ACLY: PMID 24376832, 20189949, 21287194, 22789476, 22789476, 20213441
- PTPN1: PMID 20506299, 20506299, 23832083, 23832083, 22974764
- SHBG: PMID 24365878, 22318356, 24529545, 20091774, 22327707, 22802136
- PC: PMID 24476417, 21681980, 20598931, 22678027, 21479798, 25049777
- RGS6: PMID 21895736, 23267123, 22941435, 24362949, 23893730, 24084255
- TYRP1 (tyrosinase related protein 1): PMID 20722716, 22782901, 21234102, 21234102, 21234102, 24326847
- BSG: PMID 24356196, 22350013, 22131303, 24260123, 23506875
- PTK2B: PMID 22244936, 22249024, 23426618, 24361892, 20516259, 22898868
- GINS1: PMID 20487290, 23715726, 23470539, 22052299, 24211484, 20427484
- ME3: PMID 20047072, 21577316, 22434849, 23974496, 23925533, 23707987
- PCK1: PMID 22797598, 21040799, 20581175, 21068181, 21068181, 24444370
- CSN2: PMID 21239564, 23104364, 21238431, 24556637, 20801894, 19962299
- ISYNA1: PMID 24329695, 19953008, 23350202, 23628882, 22705049
- EGF: PMID 24551799, 21890186, 20070581, 21852536, 20088850, 19996555
- FAAH: PMID 22042400, 19931409, 21228376, 22061780, 20460169
- CMA1: PMID 22617710, 22932475, 22522610, 23073708, 23073708, 21677271
- OPTN: PMID 21747813, 21419499, 21450009, 21300765, 23974031, 23709502
- NPL: PMID 21592790, 23519810, 23894821, 23850800, 23455347, 24817128
- PNPLA3: PMID 23750248, 23824959, 20443604, 23710349, 24520329
- CRYZ (crystallin zeta): PMID 22228312, 22050934, 20935122, 23835179, 21209090, 21441331
- PDXP: PMID 22505717, 23818518, 23815688, 20949433, 22070562, 21971421
- PDP1: PMID 20699381, 21875773, 20720174, 21596918, 20544852, 19862803
- GLUD1 (glutamate dehydrogenase 1): PMID 21505804, 24746983, 22274913, 24948031, 20683912, 23062201
- G6PC1: PMID 21756989, 21327497, 21327497, 24376888, 20213441, 20420891
- PDC: PMID 23022551, 22077835, 23452154, 20385101, 20099870, 22003020
- BCL2: PMID 22954795, 20007520, 21723342, 21792592, 19901272, 21803180
- CASP3: PMID 19543830, 23494720, 19901272, 21803053, 21419499, 21419499
- WDTC1: PMID 23739884, 24189374, 24695836, 20399795, 20044447, 23384479
- DHDDS: PMID 21311360, 23593275, 21596918, 20139785, 20484007, 22660779
- SLC2A4: PMID 20045149, 23078342, 20083620, 22135324, 21802492, 25080793
- CSF2: PMID 20977503, 24142478, 19538048, 21209187, 20949041, 23564115
- RAD23B (RAD23 nucleotide excision repair protein B): PMID 25078136, 23212076, 22433951, 23508580, 24972138, 23576436
